QR(WBbt:0004054)
Caenorhabditis elegans, WormEnrichr library Anatomic Associations WormBase 2018

Set type: genes associated with an anatomical structure

Genes (25):
ect-2, mab-5, unc-73, toe-2, mig-15, dpy-19, ceh-13, lin-14, pig-1, unc-40, pry-1, mig-21, cor-1, lin-39, mig-2, cki-1, lin-26, egl-46, cam-1, lin-32, pop-1, hlh-2, ceh-20, ani-1, mom-5
